Disease: autosomal recessive intellectual developmental disorder 44
Species: Mus musculus
Database: Alliance of Genome Resources disease annotations
Description: An autosomal recessive intellectual developmental disorder that has material basis in homozygous mutation in the METTL23 gene on chromosome 17q25.
Identifier: DOID:0081208
Synonyms: INTELLECTUAL DISABILITY, AUTOSOMAL RECESSIVE 44; mental retardation, autosomal recessive 44; METTL23-RELATED CONDITION; MRT44
Parent terms: is a autosomal recessive intellectual developmental disorder
Evidence codes: IEA electronic annotation

Associated genes (1):
- Mettl23 (methyltransferase like 23): implicated via orthology, IEA based on METTL23 (Hsa)
